# GOMF_PHOSPHOLIPASE_ACTIVATOR_ACTIVITY

Organism: Homo sapiens
Source: MSigDB 2026.2.Hs, GO molecular function

phospholipase activator activity

Members (20):
APOC2, ARF4, ARHGAP6, ARL1, BTK, CASP3, CCL3, CCL5, CCL8, FYN, GM2A, GNB1, GNGT1, HRAS, LCK, PDGFRA, PDGFRB, PDPK1, PLAA, SRC

Exact source: GO:0016004
